# Cocaine

Organism: Mus musculus
Source: miEAA, SM2miR mature

microRNAs (17):
mmu-miR-28a-3p, mmu-miR-1a-3p, mmu-miR-582-5p, mmu-miR-382-5p, mmu-miR-182-5p, mmu-miR-211-3p, mmu-miR-544-5p, mmu-miR-375-3p, mmu-miR-331-3p, mmu-miR-31-5p, mmu-miR-29b-3p, mmu-miR-3106-5p, mmu-miR-335-3p, mmu-miR-409-3p, mmu-miR-181a-5p, mmu-miR-344c-3p, mmu-miR-379-3p
